# Addison's disease

Organism: Homo sapiens
Source: Enrichr library Rare Diseases GeneRIF ARCHS4 Predictions
Set type: genes associated with a disease
Resource: https://www.ncbi.nlm.nih.gov/gene/about-generif

Genes (200):
ADA2, ADAM8, ADCY7, ADGRE2, ADGRE5, AKNA, ALOX5, AOAH, AP5B1, APBB1IP, APOBR, APOL3, APOL6, ARAP1, ARHGAP25, ARHGAP27, ARHGAP30, ARHGAP4, ARHGAP45, ARHGAP9, ARHGEF1, ARRB2, B2M, BCL3, BTN3A1,
BTN3A3, CASP4, CCDC88B, CCR1, CCR5, CD4, CD48, CD53, CDC42SE1, CFLAR, CORO1A, CSF2RB, CSK, CTSH, CTSS, CYTH1, CYTH4, CYTIP, DDX60L, DENND1C, DHX58, DOCK2, DOCK8, DTX3L, EFHD2,
EHBP1L1, EHD1, ELF4, EPSTI1, ETS1, EVI2B, FGR, FMNL1, GBP2, GMIP, GPSM3, GRK2, HCK, HCLS1, HELZ2, HLA-A, HLA-B, HLA-C, HLA-DRB1, HLA-E, IKZF1, IL10RA, IL16, IL17RA, IL4R,
IL6R, IRF1, IRF5, IRF9, ISG20, ITGAX, JAK3, KCNQ1, KIAA0040, KLF13, LAPTM5, LCP1, LCP2, LGALS9, LILRA6, LILRB1, LILRB2, LILRB3, LITAF, LSP1, LYN, MAN2B1, MGAT1, MOB3A, MPEG1,
MVP, MX2, MYD88, MYO1F, MYO1G, MYO9B, NADK, NBEAL2, NCF1, NCF1B, NCF1C, NCF2, NCKAP1L, NFKB1, NFKB2, NINJ1, NLRC5, NOD2, OAS1, OAS2, OGFR, OSCAR, PARP10, PARP12, PARP14,
PARVG, PIK3AP1, PIK3CD, PIK3R5, PILRA, PLCB2, PLEKHO2, PPM1M, PPP1R18, PRKCD, PSD4, PTAFR, PTK2B, PTPN6, PTPRC, RAC2, RAPGEF1, RASAL3, RASSF5, RELB, RHOG, RIN3, RNF149, RNF19B, RNF213,
RPS6KA1, RUNX3, SAMHD1, SASH3, SBNO2, SECTM1, SELPLG, SH3BP1, SIGLEC9, SIPA1, SLC15A3, SLC43A2, SMAP2, SP100, SP110, SPI1, SQOR, STAT6, STK4, STX11, STXBP2, SUN2, SUSD6, TAGAP, TAP1,
TCIRG1, TEP1, TFEB, TGFB1, THEMIS2, TLR2, TLR8, TMC6, TMEM127, TNFAIP2, TNFAIP8, TNFRSF14, TNFRSF1B, TNIP1, TRAF1, TRIM22, TRIM25, TYMP, UNC93B1, VASP, VAV1, WAS, WIPF1, ZC3H12A, ZNFX1
